Transcription factor: FOXK2 (forkhead box K2)
Species: Homo sapiens
Database: ChEA3 tissue library, fibroblast
Content: genes co-expressed with the factor in samples of this tissue

Co-expressed genes (300):
STRN4, PRRC2A, SBF1, SMCR8, SMG5, EEF2, FBXL19, RNF40, MAZ, AP3D1, KDM5C, TCF20, MTOR, BAG6, SENP3, ATXN7L3, YBX1, CLUH, CDC42BPB, PIP4K2B, HIRA, RABL6, GTPBP1, RPTOR, TAOK2,
UPF1, PPP1R9B, HNRNPUL1, REXO1, GTF3C1, PKN1, CIC, CHD4, PRRC2B, U2AF2, ZNF777, ZNF609, GATAD2A, BAHD1, MARK2, WDR82, ZNF646, ATF4, EIF4G1, BLTP2, TBC1D10B, HTT, SCRIB, PLCG1, ZBTB7B,
PRPF8, CHD8, BRD2, LLGL1, CDK16, REPIN1, ZSWIM8, HCFC1, CALM3, DGKZ, SUPT5H, AP2A2, LONP1, MTA1, KHSRP, GNB1, PRPF19, SPTAN1, GAK, FKBP8, ARHGAP35, MLLT6, MFN2, ARHGEF11, ZZEF1,
TRAPPC10, ZNF512B, PITPNM1, MECP2, GNAS, CAPN15, NACC1, KDM2A, HUWE1, ZNF592, ADD1, RBM15B, IRF2BP1, SCAP, NEURL4, CPSF7, TMEM259, GRK2, SYMPK, BRSK1, GOLGA2P7, XPO6, PI4KA, CEP170B, CCAR2,
CRKL, GIT1, SF3A1, GLYR1, DDX17, TRRAP, ACIN1, POLR1A, AMBRA1, ATXN2L, NPLOC4, SCAF1, RNF220, GBF1, DHX30, INTS1, ATXN1L, CARM1, ZNF687, SREBF2, SNRNP200, DYNC1H1, FAM168B, LARP1, GDI1,
DGCR2, WRNIP1, HECTD4, MPRIP, TNPO2, GCN1, UBN1, DLG4, ZNF282, WNK1, KIFC2, WDTC1, SPINDOC, KMT2B, NELFB, DVL1, TMEM63B, GSK3A, ZDHHC18, MTA2, NSMF, UBTF, EVI5L, TRAF7, FZR1,
SEC16A, MAML1, CASC3, ZBTB4, PPP6R1, SUPT6H, RGP1, UBR4, ZNF598, GNA11, AP2A1, NSD1, RAPGEF1, MGRN1, PLEKHM2, ZC3H7B, SF3B2, SLC4A2, AXIN1, EIF4H, SF1, BTBD2, SF3B3, BCR, BRD1,
PBX2, UBE3C, WIZ, SRCAP, EXOC7, THRA, MLLT1, ERF, ZMIZ2, FAM168A, PIK3R2, NUMA1, CMTR1, DDX23, ILF3, PTBP1, STK11, PELP1, ZNF316, AKAP8L, APH1A, AKT1, UBA1, RAB11FIP3, DOT1L,
LEMD2, PIP5K1A, DHX37, ABL1, ZNF787, USF2, MAST2, PSMD3, KMT2D, DIDO1, MED24, IRAK1, CLPTM1, AGPAT3, ARHGAP39, AP1B1, YWHAG, TMEM250, EP300, PKD1P6, FAM53B, NUP98, TBC1D16, PPP1R26, DNM2,
EDC4, FBRS, CSNK1D, AP2B1, PPP1R37, FAM171A2, DLST, LRP3, DTX3, MAP7D1, CSNK1G2, CIZ1, MCM3AP, SEC14L1, MADD, USP36, CLSTN1, DDX24, TRIM28, PHRF1, ADAR, TBKBP1, AFF4, ABHD17A, RP5-1187M17.10,
ZNF768, SRRM2, HNRNPL, ABR, SUGP2, PCNX3, DAGLA, GPR107, CTDP1, ZFYVE26, MYO18A, JADE2, MINK1, POM121, VARS2, EHMT2, ZNF205, IP6K1, MYO9B, RAD23B, PPP6R2, FXR2, JOSD1, MEGF8, ATN1,
CLCN7, MAPK8IP1, DHX38, SIK3, TNK2, ILRUN, SMARCD1, PRKACA, RAB35, SCRN1, SSRP1, MICALL1, UBQLN1, MAP3K10, HDGF, PRR12, ZNF865, MICAL3, PLXNA1, URB1, SPTBN1, CENPB, MAFG, ZNF629, PLCB3
